GO term: Swr1 complex
Species: Candida albicans SC5314
Database: Gene Ontology annotations
Description: A multisubunit protein complex that is involved in chromatin remodeling. It is required for the incorporation of the histone variant H2AZ into chromatin. In S. cerevisiae, the complex contains Swr1p, a Swi2/Snf2-related ATPase, and 12 additional subunits.
Identifier: GO:0000812
Synonyms: SWR-C
Parent terms: is a histone deacetylase complex; is a INO80-type complex; part of nuclear chromosome
Aspect: cellular component
Evidence codes: IBA biological aspect of ancestor; IEA electronic annotation

Genes annotated directly (2):
- CAALFM_C204780WA (uncharacterized protein): part of, IEA; IBA
- HTA3 (histone H2AZ): part of, IEA

Genes annotated directly: part of, IBA (9):
- CAALFM_C601850WA (uncharacterized protein)
- YAF9 (Yaf9p)
- CAALFM_C401130CA (uncharacterized protein)
- RVB1
- CAALFM_C603950CA (uncharacterized protein)
- RVB2 (RuvB family ATP-dependent DNA helicase reptin)
- SWC4 (Swc4p)
- SWR1 (chromatin-remodeling protein)
- CAALFM_C110330CA (uncharacterized protein)
